Phenotype: Pulp obliteration
Species: Homo sapiens
Database: Human Phenotype Ontology gene annotations
Description: Mineralized substance filling the entire dental pulp space.
Identifier: HP:0006350
Synonyms: Obliteration of the pulp chamber; Pulp canal obliteration; Reduced size of pulp chamber of tooth; Small pulp chamber of tooth
Parent terms: is a Abnormal dental pulp morphology

Genes with this phenotype in their diseases (3):
- SMOC2 (SPARC related modular calcium binding 2): dentin dysplasia type I (OMIM:125400)
- SSUH2 (ssu-2 homolog): dentin dysplasia type IC (OMIM:621559)
- VPS4B (vacuolar protein sorting 4 homolog B): dentin dysplasia type IB (OMIM:621440)
